Organism: Homo sapiens
Source: GenCC gene-disease validity submissions

Genes (16):
- SDHB (succinate dehydrogenase complex iron sulfur subunit B): definitive (autosomal dominant, ClinGen) PMID:15987702 PMID:19389109; supportive (autosomal dominant, Orphanet) PMID:20301715
- SDHD (succinate dehydrogenase complex subunit D): definitive (autosomal dominant, ClinGen) PMID:12000816 PMID:14595761; supportive (autosomal dominant, Orphanet) PMID:20301715
- EGLN1 (egl-9 family hypoxia inducible factor 1): limited (autosomal dominant, Ambry Genetics)
- FH (fumarate hydratase): supportive (autosomal dominant, Orphanet) PMID:24334767 PMID:25004247
- KIF1B (kinesin family member 1B): supportive (autosomal dominant, Orphanet) PMID:18334619
- NF1 (neurofibromin 1): supportive (autosomal dominant, Orphanet) PMID:30536464
- SDHAF2 (succinate dehydrogenase complex assembly factor 2): definitive (autosomal dominant, ClinGen) PMID:19628817 PMID:20071235; supportive (autosomal dominant, Orphanet) PMID:20301715
- MDH2 (malate dehydrogenase 2): supportive (autosomal dominant, Orphanet) PMID:25766404
- VHL (von Hippel-Lindau tumor suppressor): supportive (autosomal dominant, Orphanet) PMID:9215674 PMID:19574279
- MEN1 (menin 1): limited (autosomal dominant, Ambry Genetics)
- DLST (dihydrolipoamide S-succinyltransferase): supportive (autosomal dominant, Orphanet) PMID:31051110
- SDHA (succinate dehydrogenase complex flavoprotein subunit A): definitive (autosomal dominant, ClinGen) PMID:20484225 PMID:23282968; supportive (autosomal dominant, Orphanet) PMID:20301715
- TMEM127 (transmembrane protein 127): definitive (autosomal dominant, ClinGen) PMID:16266984 PMID:20154675
- SLC25A11 (solute carrier family 25 member 11): supportive (autosomal dominant, Orphanet) PMID:29431636
- MAX (MYC associated transcriptional regulator X): definitive (autosomal dominant, ClinGen) PMID:7791753 PMID:21685915; supportive (autosomal dominant, Orphanet) PMID:20301715
- SDHC (succinate dehydrogenase complex subunit C): definitive (autosomal dominant, ClinGen) PMID:11062460 PMID:15342702; supportive (autosomal dominant, Orphanet) PMID:20301715

Disease: hereditary pheochromocytoma-paraganglioma
Identifier: MONDO:0017366
